Compound: TETRANDRINE
Species: Homo sapiens
Database: DGIdb

Targets (7):
- ATXN2 (ataxin 2): DTC
- CP (ceruloplasmin): NCI
- IDH1 (isocitrate dehydrogenase (NADP(+)) 1): DTC
- KDM4A (lysine demethylase 4A): DTC
- SLC25A20 (solute carrier family 25 member 20): TTD
- TNF (tumor necrosis factor): NCI
- TP53 (tumor protein p53): DTC
